NOP56
Homo sapiens, miEAA, miRTarBase mature

microRNAs (2):
hsa-miR-24-3p, hsa-miR-31-5p
